Transcription factor: ZNF610 (zinc finger protein 610)
Species: Homo sapiens
Database: ChEA3 tissue library, colon
Content: genes co-expressed with the factor in samples of this tissue

Co-expressed genes (300):
IQCF3, ANGPT4, OR11A1, C8orf34, LINC00933, RGSL1, AP000705.8, FBXW12, CTB-167G5.6, ZNF542P, NANOGP1, ZFP82, WHAMMP2, CYP46A1, FGF13, RP11-531F16.3, DYNAP, RP11-294O2.1, CALN1, ZFP42, G6PC2, SLC19A4P, CASP14, KIF6, AP006285.1,
AP006285.2, MAGI2, RP11-730A19.5, DMC1, EFCAB6, ASB18, GABRR3, RP11-809N15.3, FRMPD2, UNC13C, HYAL4, PSG6, HYDIN, TMC2, CCDC144A, CFAP251, SPAG17, ST8SIA5, ZNF667, CFAP69, BEND6, TTC7B, TECRL, ARHGAP28, ZNF382,
RP11-203I2.2, PLA2G2C, CYP27C1, ADAM32, ATP8A2P3, GRM7, RP5-1000K24.2, CYP4F30P, ZNF480, RP11-169L17.3, SCN3B, APELA, TRAPPC3L, CFAP107, CIMIP5, BEND2, CACNB4, PINLYP, NXNL2, TMEM213, OPRM1, NTRK3, KIR3DX1, SPTLC3, SLC35D4,
RFTN2, HTN1, PRDM14, HTRA4, SLITRK5, CTD-2554C21.2, PLA2G4D, GXYLT1P4, TPH2, RP11-507M3.1, CCDC122, TCAF2, RP11-74M13.4, FBXO15, CCDC169, SCRG1, AP002962.1, LDHAL6CP, ZNF527, EPPIN, CCDC30, GRM1, DENND2C, ERVW-1, RP11-386I23.1,
FAM227A, TP63, WHAMMP3, ZNF826P, KLRD1, CYB5R5, ZC3H11D, SEC14L3, ZNF99, RP11-362F19.2, CTD-2568A17.1, RP11-402K9.1, TCTN1, SLC4A8, ZNF660, SLFN12L, GPR137C, ASPA, SLC7A14, FBLN7, TERB1, TOGARAM2, CTD-2062F14.2, CACNA1A, ZSCAN30,
NBEAP1, MTO1, AC008072.1, INTU, RILPL1, NEGR1, ZKSCAN3, OR7D2, SSTR2, KCNV1, OLA1P3, RP11-1016B18.1, DRC8, LCLAT1, SRD5A1, CYP4F8, CNGB3, CSMD3, PATE4, CLN5, SPATA6L, ZNF285, PNLIPRP1, SLC22A25, RP11-574M7.1,
HRH4, SCD5, CNDP1, SULT1C5P, FOXL2NB, SEC14L6, RP11-484L7.2, TMPRSS11B, PCDHA4, CA6, NIM1K, GRIK2, ZNF37BP, ABCA17P, YWHAQP5, ACOXL, ZNF471, WDR17, PGBD4, AP003068.18, CEP41, GALR1, MCF2L2, POU5F2, CPN2,
KCNA7, HNRNPA1P54, ZNF530, ERVFRD-1, UNC80, PDE11A, A2ML1, CTCFL, LRTM3, CHRM5, SRGAP1, ARL10, SNTN, GRM6, XKR5, CFAP92, FAM228B, FAM186A, FAM74A4, ZNF626, ADGRD2, ZNF559, RP11-354K4.1, PKD1L2, PARP15,
SLC1A6, CCDC38, RPS4XP5, ZIM3, KCNB1, CNR2, ARHGAP22, CPAMD8, PGBD2, ZNF470, POTEC, ZNF445, KYNU, PDE4DIP, CFAP74, TPTE2P2, TIGD1, KCNE1, SHISA9, DNAJC18, PDCD6IPP2, MTRFR, NPAP1, LUZP2, SUCLG2P4,
KIAA2012, LYZL1, CFAP221, BSND, ACBD7, MYLK3, DRC3, ZNF774, NANOG, CYP3A43, ANKRD20A3P, PLEKHD1, MDS2, KLF8, AKR1B15, KCNMB3, ZNF829, LRRC2, PAAF1, FAM241A, CEP89, ZNF37A, TNFRSF9, AC008132.13, ZNF430,
ZBTB8B, PCDHB16, ADAM29, NFX1, LINC02898, SLC30A8, RP11-762H8.2, ZNF677, RP11-307A17.2, CACNG8, TRMT9B, STPG2, SPATA31A7, NPFFR1, RHD, MYCBPAP, EFHC1, SFT2D3, CCDC81, CFAP52, PPP5D1P, LLNLF-187D8.1, GLIPR1L2, NYAP2, FAM47E,
VENTXP4, PALM2AKAP2, ZNF780A, PLEKHA5, IDO2, L2HGDH, GLB1L3, ZNF891, AC004076.7, HSP90AB7P, GTF2IP7, P3H1, TMEM78, SIGLEC15, CCL16, ATP5F1AP10, FAM9B, RIPPLY3, CCDC144BP, CFL1P1, AMD1P4, ZYG11A, SLC36A3, SFTPB, SAG
